GO term: peptide crotonyltransferase activity
Species: Mus musculus
Database: Gene Ontology annotations
Description: Catalysis of the reaction: crotonyl-CoA + lysine in peptide = CoA + N-crotonyl-lysine-peptide.
Identifier: GO:0140064
Parent terms: is a acyltransferase activity, transferring groups other than amino-acyl groups
Child terms with annotated genes: histone crotonyltransferase activity (1)
Aspect: molecular function
Evidence codes: IEA electronic annotation; ISO sequence orthology; ISS sequence or structural similarity

Genes annotated directly (3):
- Ep300 (E1A binding protein p300): enables, ISS; IEA; ISO
- Kat2a (K(lysine) acetyltransferase 2A): enables, IEA
- Kat5 (K(lysine) acetyltransferase 5): enables, ISS; IEA; ISO
